# hsa-miR-140-3p

Organism: Homo sapiens
Source: DIANA-TarBase v9

Targets supported by Chimeric fragments (4):
ARF6, ELK4, DICER1, PAXIP1

Targets supported by Chimeric fragments, HITS-CLIP (1):
- APPBP2 (amyloid beta precursor protein binding protein 2)

Targets supported by Chimeric fragments, HITS-CLIP, PAR-CLIP (1):
CNOT1

Targets supported by Chimeric fragments, qCLASH (1):
MT-ND4

Targets supported by HITS-CLIP (527):
CELA2A, EXOC1, VCPIP1, CNGA1, MTMR1, DNMT1, JADE1, EEF1G, OIP5, CHST1, UTY, PTPN21, ZFAND5, CTNNBL1, FLCN, ARFGEF3, ABCA1, DENND4A, KIFAP3, DENND4B, FAM168A, RBMS1, CARF, MAOA, DHTKD1,
UGCG, ENSG00000285130, CAMK2G, FOXK2, CRY1, RNF168, DYNC1I2, UBN2, HAPLN3, RSPRY1, THSD7B, VAT1L, UGGT2, BIVM, SERF2, ZNF224, ENSG00000265118, TYMS, KIF5A, RALGPS2, EMSY, SLC36A1, RTF1, RNF170, SCAMP1,
CHTF8, ACVR1, NBAS, PPP2R3A, NAP1L2, FBXO21, PDGFC, ACSL5, GPRC5B, HAUS2, FBXW7, SLC44A1, C1S, GTF3C5, ITGB8, TTN, UBE2N, ENSG00000264187, PSMB7, KCNAB2, TM9SF1, SP2, ENSG00000203546, HEATR5A, SLC16A7,
GMPS, KDM1B, EBF3, PPM1E, BEND7, TMF1, SERP1, BOK, ASF1B, ADGRB3, THOP1, DERPC, TBC1D20, TRIM33, USP32, NOVA1, LYPLA2, EPHA6, OGT, PIK3R1, DST, TMEM59, DAZAP1, RC3H1, IPMK,
UBL3, LCLAT1, TMEM267, DSTYK, COL5A1, TSLIG3B, CLSTN2, PPL, CHL1, ADAM9, GIT1, PKD2, RAB2A, DNAJC6, TMT1A, RNF7, ZC3H14, ACHE, FAF2, NUP188, SDHA, RBX1, ARL6IP1, DARS2, DDX5,
TOMM20, GSS, MON2, DGKG, ABCD3, CYLD, SPIN1, UNC79, STON2, ENSG00000272897, ENSG00000285982, KLF5, RAD54L2, ANKRD50, ENSG00000290263, CDC14C, NDRG3, CPS1, CHKA, HIRA, PJA2, F11R, GABRB2, PGAM2, ZDHHC21,
NOL11, PURA, DPAGT1, DENND6A, NFX1, SMURF2, SLC27A4, RBBP5, VPS13A, IL10RB, NR4A3, ANKRD52, STEAP2, AFF4, KDM4A, ARHGAP23, KPNA4, CNOT8, ENTPD4, SH3KBP1, SLC16A13, CAPN15, FBXO11, ARHGAP26, RPTOR,
CSE1L, FAT4, DYNC2H1, DCHS1, TBC1D4, PIGG, PPP2CA, ENSG00000255339, ATP6V1G2-DDX39B, COL12A1, PIGO, ZBTB18, STXBP5L, TMOD2, RARB, ZNF146, DHX34, WDHD1, ATP2B1, SEMA4F, CCNT2, RNFT2, ZNF516, DPP10, SCN2A,
DYNC2I2, UBA7, RRAGC, MAGED1, RBM25, ATL2, EPHA4, PDE8B, ADCY3, PPP3CB, DCAF1, F2R, ENSG00000254692, PTPRZ1, LRRC7, FAM169A, PRCP, UBR2, ANXA7, TBL1XR1, GRHL2, HHATL, DYM, DXO, RIMS2,
SCN3A, CDON, PRSS1, PDS5A, ARRDC3, DNAJA1, TRIM28, SARAF, LPAR1, ATP5F1A, SPRED1, DOCK3, RAB12, RIMKLB, TLN1, PCDH17, RELT, NEURL1B, ENSG00000272822, PTCH1, SNX19, USP33, CDK5, TACC2, CAPZB,
CDKN3, PRKCI, F3, ENSG00000285641, SETD2, MAGI1, PGAP1, CDC45, BACE1, MOCS2, LSM11, NNAT, UBQLN2, RASL11B, SYNJ2BP, DIP2A, KIAA1549L, ENSG00000259529, SLC5A3, PTEN, ADD1, CEMIP2, CDCA7L, COASY, ARF4,
MCTP1, CNTN2, XPO6, SUPT16H, TTBK2, TF, GOPC, CDK14, SGIP1, MIOS, CPB1, MARF1, TGFB2, DGAT1, LDLRAD4, ADAM21, ENSG00000286001, ACSL6, PRKAB2, MEX3C, SLC20A1, CFAP298-TCP10L, CAPRIN2, ARFGAP3, CPLANE1,
ELAVL2, ZWILCH, AHDC1, MAP1LC3A, COMMD4, VTA1, CHDH, NDUFB8, RUSC1, HERC1, KIF21A, PPP1R11, HSP90AB1, MARS1, KLHL7, HLF, SRD5A1, SLC9A2, UBE2K, SMG1, HERC4, LMBRD1, KIF1C, HECTD1, PCDH8,
ATAD1, LBR, NUP133, GRSF1, TET2, FRAT2, SMIM14, KCNK1, SEPTIN7, BRIP1, REEP5, METRN, ARF3, RNF31, ELAC2, ENSG00000289695, WNT9A, SLC4A8, COPB1, URB1, KCNV1, HNRNPUL2, DUSP12, TENT4A, MTREX,
SRSF1, ENSG00000255508, GALNT2, PTPN4, MRPS10, SELENOP, GUK1, GLIPR2, NCOA5, BSN, RAB18, KIF20A, ZFAND3, FAM8A1, CCPG1, HSD17B11, ENSG00000284341, RIMKLA, TYW3, TIMP4, ENSG00000284989, RYR2, APLNR, NIPA2, ACOT7,
DMXL1, ACOT9, EML6, SAP130, NTRK2, TM9SF4, GTF3C2, CREB1, GAB2, SLC25A32, LYN, ALDH1A3, COX7C, B4GAT1, HOMER1, WDR36, IL17RD, MTURN, TRIT1, MBIP, TRAF2, TRIAP1, STK39, UGGT1, CACNA1A,
ANGEL1, TOMM70, PARG, DGKB, PEA15, ATM, ZNF408, GEMIN2, ENSG00000257065, LMO7, PURG, NOVA2, SEC24B, MED14, RAMP1, SOD1, DENR, DENND2C, HMCES, SHROOM3, DHX8, NFRKB, ATP1A2, FBXO30, JTB,
RACGAP1, C22orf39, ADIPOR2, PHF6, SEC24D, PPTC7, RPL4, LUZP1, NEXN, SCD5, HIRIP3, HS6ST2, CFAP298, ANO3, ASTN1, ENSG00000290146, ANO10, WNK1, COL4A5, MIGA1, KCTD11, TMEM63B, MTDH, ADAM10, PPP3CA,
RMND5A, MOCOS, DNAJC13, ADAMTS9, TMEM201, DMXL2, ENSG00000281938, VPS4B, TES, GPD1L, ATP6AP2, SUCLA2, IBTK, GTF3C3, THADA, ITGAV, MRFAP1, ENSG00000283761, SEC22C, UBR3, KDR, FARP1, NHLRC2, NUP205, STX12,
NDFIP1, ZUP1, GAB1, SLC4A4, EVI2A, GID8, MARCKS, ACO1, RNF103, HGS, RBPJ, DNAJC1, IFNAR2-IL10RB, LRPAP1, PSMD1, PPM1A, SPG7, GALNT7, WFS1, RFX7, UBFD1, DCX, IER3IP1, SEMA3E, CSGALNACT2,
SEC62, TECPR2, CAND1, TOM1L1, NAP1L5, POGZ, CDS2, FAXC, ERGIC2, KCNK2, GINM1, CCNJ, PSMB3, LAMP2, SMARCA2, PLP1, EPRS1, PM20D2, BIRC2, PTGDS, PRSS2, MAST4, COX7B, COL5A2, HAUS3,
WDFY3, ZNF644

Targets supported by HITS-CLIP, PAR-CLIP (176):
AUP1, NRIP1, HMGXB4, MAP1B, KIAA0232, YWHAZ, SLC25A3, NFAT5, SBF2, SF3B3, CDK16, ASAP1, FLNA, NUFIP2, TET1, SUN2, LPCAT1, LAPTM4B, STARD4, AP1B1, MGAT1, MARCHF8, GRB2, CELSR2, SP1,
OBSCN, CACUL1, API5, IPO7, TET3, EIF5A, RAD23B, ATXN7L3, CANX, SETD5, MARCHF6, LHFPL2, RAP2A, VARS1, SCD, DDX39B, XRCC5, TTYH3, GPCPD1, PELI1, SQSTM1, CDK6, UBQLN1, ZZZ3, AKAP13,
PDZD8, SERINC3, SLC71A1, DTL, LSM6, ARIH1, SH3BP4, IARS1, PIK3R4, RNF216, UBE3C, MNT, LRRC8A, STRAP, STAT3, DUSP6, EMG1, TJP1, PRPF8, FANCF, EP400, VPS13D, ELF1, MAPK1, APP,
PPP1CC, UHMK1, ZBTB20, POP1, MBD6, TRIO, DYNLL2, ZBTB10, SPRED2, RNF10, MPZL1, ASXL1, ASXL2, IQSEC2, SOCS7, SPEN, CPEB2, NCOA6, DCP2, MAU2, E2F7, DDX24, WEE1, PIP4K2B, RBM12,
HNRNPDL, CORO1C, CDK11B, UBR5, PEAK1, ACVR2B, ZNF292, HNRNPUL1, KMT2B, UGP2, CSDE1, DAG1, SLC9D1, KDM3B, PLEKHB2, TSPAN14, SP3, HIPK3, ZDHHC17, SMARCA5, LRP12, DPYSL2, CDK12, FAT1, SLC52A2,
INTS1, ZNF609, SLC9A6, PHB1, EDC4, GDI1, WDR26, MYOF, SON, ENSG00000286268, FAM91A1, UBE3A, RNMT, CTNNB1, PHACTR2, IDH1, ZNF148, NACC2, AMFR, RBBP6, WWC1, ROCK1, USP3, EIF4E2, ETNK1,
SHISA5, MYBL1, KMT2E, SLC30A7, TOP2B, LOC128125822, RPL37A, PALM2AKAP2, SPTBN1, DENND11, RHOBTB2, APLP2, FASTKD5, UBR7, GSR, QSER1, SMIM13, MED13, MTUS1, PXDN, SIDT2, DDRGK1, CELF1, MLEC, MED13L,
ABHD2

Targets supported by HITS-CLIP, PAR-CLIP, qCLASH (3):
ATXN7L3B, CLTC, PACS1

Targets supported by HITS-CLIP, qCLASH (10):
PTBP1, SMARCC1, TMEM245, IGFBP3, NRDC, FEM1B, FOXQ1, VKORC1L1, PHF3, VIRMA

Targets supported by Luciferase Reporter Assay, qPCR (1):
CD38

Targets supported by PAR-CLIP (1379):
ABCA2, ABCA7, ABHD17B, ABRACL, ABT1, ACADVL, ACKR3, ACSS2, ACTN1, ACTR2, ACVR1C, ADAR, ADAT1, ADCY6, ADGRL2, ADNP, ADNP2, AFF1, AFG3L2, AGAP1, AGO1, AGO2, AGPAT1, AGPAT2, AGPAT5,
AGRN, AHCY, AHNAK, AHNAK2, AIFM2, AKAP8, AKR7A2, AKT1, ALDH16A1, ALDH18A1, ALDH1B1, ALG12, ALG8, AMIGO2, ANKHD1-EIF4EBP3, ANKRD11, ANKRD13A, ANKRD33B, ANLN, ANP32B, ANXA2, AP1G1, AP2A1, AP3M2, APBA1,
APEX2, APH1A, APOBEC3C, AQR, ARCN1, AREL1, ARF5, ARFGAP1, ARFGAP2, ARHGAP1, ARHGAP21, ARHGAP35, ARHGDIA, ARHGEF12, ARHGEF18, ARID1A, ARID3A, ARIH2, ARL4C, ARL8B, ARMC1, ARMC6, ARPC5L, ARRB2, ASB1,
ASH1L, ASTE1, ASTN2, ATAD3A, ATF4, ATF6, ATF7IP, ATG13, ATG5, ATG9A, ATOSA, ATOSB, ATP13A3, ATP1A1, ATP2B4, ATP5F1B, ATP5F1C, ATP5MC2, ATP6V0B, ATP6V0E1, ATP6V0E2, ATP6V1D, ATP8A1, ATR, AXIN1,
AXL, B4GALT1, BACC1, BACH1, BACH2, BAG1, BAG6, BAHCC1, BAIAP2, BAZ1B, BAZ2A, BCAS3, BCAT1, BCL2, BCL9, BIRC5, BIRC6, BOP1, BORA, BRD10, BRD4, BRD8, BRF1, BRI3BP, BRPF3,
BRWD1, BRWD3, BTBD10, BTBD3, BTG1, BTG2, C17orf75, C1D, C1orf174, C1QBP, C21orf58, C21orf91, C2CD2L, C6orf136, CA2, CABIN1, CACHD1, CACNA1I, CACNB3, CALM3, CALR, CALU, CAP1, CAPG, CAPN2,
CAPZA1, CARM1, CARS1, CASP8AP2, CAST, CAVIN1, CBX1, CBX5, CBX6, CCAR2, CCDC117, CCDC182, CCDC47, CCDC71, CCDC87, CCN1, CCND2, CCNF, CCNL1, CCT3, CCT6A, CCT8, CD164, CD2BP2, CD68,
CD81, CDC20, CDC25A, CDC27, CDC73, CDCA7, CDCA8, CDCP1, CDIPT, CDK9, CDKN1B, CDPF1, CDT1, CDV3, CECR2, CELSR3, CEP170B, CEP250, CEP350, CEP85, CERS2, CFLAR, CHCHD5, CHD2, CHD4,
CHD5, CHD9, CHPF, CHRNA10, CHRNB1, CHST3, CHUK, CIB1, CIC, CKS1B, CLCC1, CLCN7, CLEC16A, CLEC18A, CLPTM1, CLSTN1, CLTA, CLU, CLUH, CMTM7, CMTR2, CNN2, CNOT4, COG8, COLGALT1,
COPA, COPS7A, COPS7B, COX11, COX6A1, COX7A2L, CPD, CPEB3, CPOX, CPSF1, CPT1A, CPT1B, CRAT, CREBRF, CRELD1, CRIM1, CRKL, CRLF1, CRY2, CS, CSF1, CSNK1D, CSNK1E, CTBP1, CTBS,
CTDSP1, CTNND1, CTPS1, CTSA, CTSB, CTSL, CUTA, CUX1, CX3CL1, CXCL8, CXCR4, CXorf38, CXXC1, CYB5B, CYB5R3, CYTH3, DAB2IP, DAD1, DAXX, DAZAP2, DBN1, DBR1, DCAF15, DCAF7, DCAF8,
DCBLD2, DCTN5, DCUN1D1, DDA1, DDB1, DDHD1, DDI2, DDR1, DDX11, DDX23, DDX52, DDX6, DEAF1, DENND5A, DERA, DGCR8, DGKA, DGKD, DGUOK, DHCR7, DHX16, DHX30, DHX33, DHX37, DHX38,
DHX9, DIAPH1, DIPK2A, DISP1, DLG5, DMBT1, DMC1, DNAJA3, DNAJB4, DNAJC3, DNASE2, DNMBP, DOCK6, DOHH, DOLPP1, DOT1L, DPH2, DSP, DUS1L, DUSP2, DYRK1A, DYRK2, E2F2, E2F4, ECE1,
EDC3, EDEM1, EEIG2, EFNB2, EHD1, EIF1AX, EIF2AK2, EIF3A, EIF3B, EIF4EBP2, EIF4G1, EIF4G2, ELK1, ELMOD3, ELOF1, ELOVL1, EMC10, EMC7, ENAH, ENDOD1, ENO1, ENSG00000250644, ENSG00000282988, ENTREP3, EPB41L2,
EPN1, EPPK1, ERBB3, ERCC1, ERCC6, ESPL1, ETV4, EWSR1, EXOSC2, EXOSC3, FAAH, FAM120A, FAM135A, FAM162A, FAM168B, FAM199X, FAM20C, FAM219A, FAM53C, FANCA, FASN, FBL, FBN1, FBRS, FBRSL1,
FBXL20, FBXO3, FBXO31, FBXO34, FBXO9, FBXW5, FCHSD2, FDPS, FDXACB1, FGF2, FHIP1A, FHIP1B, FHOD1, FIS1, FKBP1A, FLII, FLNB, FLNC, FLOT2, FMNL1, FMNL2, FOSL2, FOXA1, FOXC1, FOXK1,
FRK, FRS2, FRYL, FSCN1, FUBP3, FURIN, FYRD1, GALNT9, GAPDH, GAR1, GAS6, GATAD2A, GDF15, GEMIN5, GET4, GGA1, GGA3, GIGYF1, GINS2, GINS3, GLG1, GMPPB, GNA11, GNB1, GNB2,
GNL1, GNPAT, GNPTG, GOLGB1, GORASP2, GOSR2, GPAA1, GPATCH8, GPBP1L1, GPC1, GPI, GPR108, GPR157, GPR161, GPRC5A, GRAMD1B, GRB7, GREB1L, GRK2, GRN, GRWD1, GSK3B, GSPT1, GTF2B, GTF2I,
GTF3C1, GTPBP2, GUCD1, GUSB, H1-2, H2AX, H3C1, H6PD, HACD3, HACD4, HAPSTR1, HBP1, HCFC1, HCN3, HDAC1, HDAC2, HDAC7, HDGF, HDGFL2, HDHD2, HDLBP, HECTD4, HELZ2, HIC2, HIF1A,
HIF1AN, HINT3, HIPK1, HIPK2, HIST1H3B, HIVEP1, HIVEP3, HK1, HK2, HMBOX1, HMGA1, HMGB1, HMGXB3, HNRNPA0, HNRNPA2B1, HNRNPAB, HNRNPK, HNRNPL, HNRNPR, HP1BP3, HPCAL1, HPCAL4, HS2ST1, HSPA4, HSPA8,
HTATIP2, HTATSF1, HTR1D, HTT, HUWE1, HYOU1, IBA57, IER2, IFFO2, IFRD2, IGDCC3, IGF2R, IGSF3, IGSF9, IKBIP, IL1B, IL2RG, ILF2, IMPDH1, IMPDH2, INF2, INPP5K, INSR, IP6K2, IPO13,
IPO8, IRAK1, IRGQ, IRS1, IRX4, ISCU, IST1, ITGA3, ITGA7, ITGB5, ITM2C, ITPK1, ITPR3, ITPRIP, ITSN2, JAK1, JMJD1C, JMJD6, JOSD1, JPT1, JPT2, JUP, KANSL1, KAT2A, KAT7,
KATNIP, KCMF1, KCTD1, KCTD19, KCTD20, KCTD3, KDELR1, KDELR2, KDM5C, KDM6B, KIAA1671, KIAA1958, KIF5B, KLC1, KLF13, KLF16, KLF3, KLF6, KLHL11, KLHL18, KLHL28, KLK6, KMT2A, KMT2C, KMT2D,
KPNA2, KPNA6, KPNB1, KREMEN1, KRT10, KRT7, KRTAP4-1, LAMA5, LAMB3, LAMC1, LAMTOR1, LAMTOR4, LARGE2, LARP4, LCOR, LCP1, LDHB, LDLR, LEF1, LENG8, LETM1, LGALS3BP, LIMK1, LIN28B, LINC02693,
LLGL1, LLGL2, LMNA, LMNB2, LOC112694756, LPAR4, LPP, LRFN3, LRP1, LRP10, LRP3, LRRC42, LSM14B, LSR, LTBP1, LTBP3, LTN1, LZTS2, MACF1, MAD2L1BP, MADD, MAF1, MAN2A2, MAP1A, MAP2K3,
MAP3K10, MAP3K11, MAP4K5, MAP7, MAPK1IP1L, MAPK8IP3, MAPRE1, MARK2, MAT2B, MATR3, MAVS, MBD1, MBNL3, MBTPS1, MCL1, MCM2, MCM3, MCM3AP, MCM7, MCOLN1, MDC1, MDH2, MEAK7, MECP2, MED16,
MED17, MED25, MED26, MEF2C, MEF2D, MEGF8, MELK, MELTF, METAP1, METTL16, METTL25B, MFSD1, MFSD12, MGA, MGAT4B, MGAT4C, MICAL3, MICB, MID1, MIEF1, MIER1, MKNK2, MKRN2, MLLT1, MLLT6,
MLXIP, MMS19, MPDU1, MPPE1, MRM2, MRPL15, MRPL18, MRPL44, MRPS23, MRPS27, MRRF, MSANTD7, MT-CO2, MT-CO3, MTA2, MTAP, MTCL2, MTFR1, MTPN, MTR, MUC5B, MVP, MYADM, MYC, MYCBP2,
MYH10, MYH9, MYO18A, MYO19, MYRF, MZB1, MZF1, N4BP1, NAA30, NAB1, NACC1, NAGLU, NAIF1, NARS1, NAV1, NBEAL2, NCOA4, NCOR1, NDC1, NDUFA9, NDUFAF6, NDUFS1, NDUFS2, NDUFS7, NDUFV1,
NECAP1, NEK9, NELFCD, NES, NET1, NEU1, NEURL4, NF2, NFE2L1, NFIB, NFIX, NFKB2, NFYA, NHSL3, NIBAN2, NIPBL, NKD1, NKIRAS1, NKX3-1, NME1, NME1-NME2, NME4, NME6, NONO, NOP56,
NOP9, NOTCH2, NOTCH3, NPC1L1, NPEPPS, NPLOC4, NPM3, NQO1, NQO2, NR1D2, NR3C1, NRBP1, NRF1, NRP1, NSD1, NSD2, NSFL1C, NSMF, NT5C3A, NTHL1, NUAK1, NUBP2, NUDCD1, NUDT21, NUMB,
NUP153, NUP160, NUP214, NUP58, NUP62, NUP93, NUSAP1, NXN, OAZ1, OAZ2, OGDH, OR8D4, ORAI1, OSBP, OSBPL9, OSTC, OXA1L, PA2G4, PABPC3, PABPN1, PAFAH1B1, PAFAH1B2, PAICS, PAK2, PALD1,
PAN2, PANK2, PAPOLA, PARPBP, PAWR, PAXBP1, PBXIP1, PCDH9, PCGF5, PCNX3, PCNX4, PCYT1A, PDCL, PDHX, PDPK1, PEG10, PER1, PERP, PES1, PEX19, PFN1, PGK1, PHETA2, PHF12, PHGDH,
PHLDA3, PHLDB3, PHLPP2, PIAS4, PIEZO1, PIF1, PIGS, PIM1, PIM3, PITHD1, PITPNA, PKD1, PKDCC, PKM, PKN2, PKN3, PKP1, PKP2, PLA2R1, PLAUR, PLCG1, PLD3, PLEC, PLEKHG3, PLK2,
PLOD1, PLP2, POLB, POLD2, POLDIP3, POLE3, POLQ, POLR1D, POLR2E, POMGNT1, POU2F1, PPAN-P2RY11, PPARD, PPFIA3, PPIF, PPM1G, PPP1CA, PPP1R10, PPP1R15B, PPP1R18, PPP1R9B, PPP2R1A, PPP2R1B, PPP2R5D, PPP4C,
PPP4R1, PPP4R3A, PPT1, PPWD1, PRC1, PRDM11, PRDM16, PRDX1, PREB, PRICKLE1, PRKAR1A, PRKCE, PRKDC, PRMT5, PROCR, PRPF19, PRPF6, PRR14, PRR14L, PRRC2A, PRRC2B, PRSS8, PSAP, PSMA6, PSMC4,
PSMC5, PSMD11, PSMD2, PSMD3, PTBP3, PTCD3, PTGFRN, PTPA, PTPRF, PTPRJ, PTPRM, PTPRS, PTTG1IP, PUF60, PURB, PVR, PXK, PXMP2, PYCR1, PYGO1, QKI, QPCTL, R3HDM1, R3HDM2, RAB11A,
RAB1B, RAB21, RAB27B, RAB30, RAB3D, RABEP1, RABGAP1L, RAC3, RACK1, RAE1, RANBP6, RAP1GAP, RAP1GAP2, RAPGEF2, RASA2, RASAL3, RBM22, RBM5, RC3H2, RCC2, RDX, RECQL4, RELA, REPIN1, RETSAT,
REV3L, RGL2, RHBDF2, RHOB, RHOF, RIC1, RIF1, RIPOR1, RNASEK, RNF111, RNF128, RNF139, RNF145, RNF157, RNF187, RNF220, RNF38, RNF4, RORA, RORB, RPA1, RPL10A, RPL11, RPL15, RPL28,
RPL3, RPL30, RPL37, RPL8, RPLP0, RPN2, RPRD1A, RPRD2, RPS16, RPS2, RPS24, RPS29, RPS3, RPS4X, RPS5, RPS6KA3, RPS6KA4, RPUSD2, RRAS2, RREB1, RRP7A, RSBN1, RTN3, RTN4, RTN4RL2,
RUSC2, SACK1D, SACK1F, SAMD4A, SAMD4B, SAR1A, SARS1, SAYSD1, SBF1, SBK1, SCAF4, SCAMP2, SCAP, SCARB1, SCRIB, SDC1, SDC3, SDC4, SDF2, SDF2L1, SEC16A, SEC23IP, SEC24C, SEC61A1, SECISBP2L,
SELENOT, SEMA3B, SEMA4B, SEMA4C, SEMA6A, SEMA6C, SEPTIN3, SERBP1, SERPINF2, SERTAD2, SETD1A, SETD1B, SETD6, SETD7, SETDB1, SETX, SF1, SF3B2, SF3B4, SFMBT2, SFPQ, SGCZ, SGMS1, SH3BGRL3, SH3BP5L,
SH3RF1, SHC1, SHMT2, SIGMAR1, SIK3, SIPA1L3, SIRAL1, SIRT1, SKI, SKIL, SLC11A2, SLC12A2, SLC15A4, SLC16A1, SLC16A3, SLC19A2, SLC25A11, SLC25A36, SLC25A37, SLC25A5, SLC26A2, SLC2A1, SLC35F6, SLC37A3, SLC38A2,
SLC39A11, SLC39A14, SLC39A9, SLC49A3, SLC4A2, SLC61A1, SLC6A14, SLC6A6, SLC6A8, SLC6A9, SLC71A2, SLC75A1, SLC7A1, SLC7A5, SLC9A1, SLCO4A1, SLITRK5, SMARCB1, SMG5, SMG7, SMIM7, SMNDC1, SMU1, SMUG1, SNAP25,
SNAPC5, SNCA, SNF8, SNRK, SNRNP200, SNRNP40, SNX5, SOCS3, SORL1, SP140L, SPECC1, SPEG, SPINDOC, SPINT1, SPPL3, SPRTN, SPRY4, SPTBN2, SRA1, SRC, SRCAP, SREBF2, SRGAP2, SRP14, SRRM2,
SRSF11, SSBP3, SSH1, SSR2, SSRP1, ST6GALNAC3, ST8SIA3, STAG1, STAMBPL1, STAU1, STC2, STIL, STK35, STK40, STMN1, STMN3, STOM, STXBP2, STXBP5, SUN1, SURF4, SUSD2, SUV39H1, SVOP, SYMPK,
SYVN1, TAB2, TADA2B, TAF4, TAF5L, TAF6, TALDO1, TAOK1, TAP1, TARDBP, TASOR2, TATDN2, TBC1D10B, TBC1D12, TBC1D9B, TCF20, TCF7L1, TEAD1, TFE3, TFRC, TGFBRAP1, TGM2, TGOLN2, THAP1, THAP4,
THOC3, TICAM1, TICRR, TIMM50, TLE3, TM9SF3, TMC6, TMED10, TMED7, TMEM109, TMEM11, TMEM121, TMEM127, TMEM161A, TMEM170A, TMEM182, TMEM184B, TMEM205, TMEM219, TMEM237, TMEM259, TMEM265, TMEM39A, TMEM51, TMEM63A,
TMEM65, TMPO, TMPRSS6, TMSB10, TMUB2, TNC, TNFAIP1, TNFAIP2, TNFRSF1A, TNPO3, TNRC18, TOB2, TOP1, TOP2A, TOR1AIP1, TPCN1, TPI1, TPR, TRA2A, TRAF4, TRAF7, TRAM1, TRAPPC10, TRIB3, TRIM27,
TRIM71, TRIP11, TROAP, TRPS1, TRRAP, TSLIG3A, TST, TTC13, TTC19, TTC7A, TTK, TTLL12, TUBA1C, TUBA4A, TUBB, TUBB2A, TUFM, TUSC2, TUT1, TWNK, TXLNG, TXNL1, TXNRD1, TYW1, U2AF2,
UAP1L1, UBA1, UBA52, UBALD1, UBAP2L, UBC, UBE2C, UBE2E3, UBE2G1, UBE2H, UBE2Q1, UBE2R2, UBE3B, UBIAD1, UBL4A, UBN1, UBP1, UBTF, UBXN2A, UBXN6, UCHL1, UHRF1, UNC45A, UNKL, UQCC3,
USO1, USP14, USP19, USP34, USP36, USP46, USP5, USP7, UTP4, VAMP2, VAPA, VAV2, VCP, VEGFA, VLDLR, VPS18, VPS37B, VTI1B, WBP11, WBP1L, WDR11, WDR12, WDR27, WDR48, WDR6,
WDR70, WDR82, WDR90, WNT10A, WRAP53, WRN, WRNIP1, XK, XKR8, XPO1, XPO7, XRN2, YAF2, YIPF3, YRDC, YWHAG, YY1, YY1AP1, ZBTB21, ZBTB38, ZBTB39, ZBTB40, ZBTB47, ZBTB48, ZC3H4,
ZC3H6, ZC3HAV1, ZCCHC3, ZCCHC8, ZDHHC20, ZDHHC3, ZFP36L1, ZFPM1, ZHX1, ZKSCAN1, ZKSCAN5, ZMYM2, ZMYM3, ZMYM4, ZNF106, ZNF121, ZNF124, ZNF142, ZNF143, ZNF207, ZNF26, ZNF263, ZNF275, ZNF281, ZNF296,
ZNF335, ZNF358, ZNF367, ZNF431, ZNF45, ZNF460, ZNF48, ZNF496, ZNF574, ZNF592, ZNF598, ZNF611, ZNF618, ZNF646, ZNF652, ZNF655, ZNF664, ZNF672, ZNF703, ZNF740, ZNF778, ZNF8, ZNF805, ZNF827, ZNF90,
ZNHIT1, ZSCAN25, ZYX, ZZEF1

Targets supported by PAR-CLIP, qCLASH (24):
KRT81 NCAPD2 ALG3 TRMT112 DVL3 SEC13 TXNIP RPS6KB2 CCDC9B EEF2 UBR4 CCT4 IRS2 FN1 QSOX1 TM9SF2 JARID2 GTF3C4 MRPL42 TOR4A THBS1 XRCC6 DPP3 PABPC1

Targets supported by qCLASH (74):
- MOB1A (MOB kinase activator 1A)
- RHOBTB3 (Rho related BTB domain containing 3)
- RPS6 (ribosomal protein S6)
- CARD10 (caspase recruitment domain family member 10)
- PYCR2 (pyrroline-5-carboxylate reductase 2)
- SMARCD1 (SWI/SNF related BAF chromatin remodeling complex subunit D1)
- PEX11B (peroxisomal biogenesis factor 11 beta)
- EGR1 (early growth response 1)
- SELENOS (selenoprotein S)
- DOCK9 (dedicator of cytokinesis 9)
- TNKS2 (tankyrase 2)
- OVCH2 (ovochymase 2)
- HMGA2 (high mobility group AT-hook 2)
- EIF4EBP1 (eukaryotic translation initiation factor 4E binding protein 1)
- WDR75 (WD repeat domain 75)
- KHSRP (KH-type splicing regulatory protein)
- MTCH2 (mitochondrial carrier 2)
- VPS29 (VPS29 retromer complex component)
- SECISBP2 (SECIS binding protein 2)
- PPP2CB (protein phosphatase 2 catalytic subunit beta)
- NIBAN1 (niban apoptosis regulator 1)
- QARS1 (glutaminyl-tRNA synthetase 1)
- ENSG00000268400
- CHIC2 (cysteine rich hydrophobic domain 2)
- COIL (coilin)
- IREB2 (iron responsive element binding protein 2)
- COL4A1 (collagen type IV alpha 1 chain)
- TNPO2 (transportin 2)
- SELENOF (selenoprotein F)
- FTL (ferritin light chain)
- DCAF6 (DDB1 and CUL4 associated factor 6)
- DMD (dystrophin)
- PRKAA2 (protein kinase AMP-activated catalytic subunit alpha 2)
- GIT2 (GIT ArfGAP 2)
- E2F5 (E2F transcription factor 5)
- TUBA1B (tubulin alpha 1b)
- LENG1 (leukocyte receptor cluster member 1)
- RPL27 (ribosomal protein L27)
- KDM2A (lysine demethylase 2A)
- ZBED6 (zinc finger BED-type containing 6)
- ENSG00000285238
- DUSP1 (dual specificity phosphatase 1)
- FSTL1 (follistatin like 1)
- STK32B (serine/threonine kinase 32B)
- ATP5F1E (ATP synthase F1 subunit epsilon)
- NR6A1 (nuclear receptor subfamily 6 group A member 1)
- LUC7L3 (LUC7 like 3 pre-mRNA splicing factor)
- DUSP5 (dual specificity phosphatase 5)
- CCDC80 (coiled-coil domain containing 80)
- USP38 (ubiquitin specific peptidase 38)
- ZFP36 (ZFP36 zinc finger CCCH-type)
- KRT18 (keratin 18)
- NOB1 (NIN1 (RPN12) binding protein 1 homolog)
- LSM4 (LSM4 homolog, U6 small nuclear RNA and mRNA degradation associated)
- MTARC1 (mitochondrial amidoxime reducing component 1)
- EFNA5 (ephrin A5)
- PGGT1B (protein geranylgeranyltransferase type I subunit beta)
- HMMR (hyaluronan mediated motility receptor)
- RNF149 (ring finger protein 149)
- ARFGEF1 (ARF guanine nucleotide exchange factor 1)
- ERMARD (ER membrane associated RNA degradation)
- RPL19 (ribosomal protein L19)
- ACAT2 (acetyl-CoA acetyltransferase 2)
- MDM2 (MDM2 proto-oncogene)
- CTC1 (CST telomere replication complex component 1)
- RNPS1 (RNA binding protein with serine rich domain 1)
- TNPO1 (transportin 1)
- USP47 (ubiquitin specific peptidase 47)
- ENSG00000256646
- MAP1S (microtubule associated protein 1S)
- GNG5 (G protein subunit gamma 5)
- EXOSC8 (exosome component 8)
- GNAI3 (G protein subunit alpha i3)
- MMD (monocyte to macrophage differentiation associated)
